# protein-glutamine N-methyltransferase activity

Organism: Canis lupus familiaris
Source: Gene Ontology annotations
Aspect: molecular function
Evidence codes: IBA biological aspect of ancestor; IEA electronic annotation

Catalysis of the reaction: L-glutaminyl-[protein] + S-adenosyl-L-methionine = N(5)-methyl-L-glutaminyl-[protein] + S-adenosyl-L-homocysteine + H+.

Genes annotated directly (2):
- HEMK1 (HemK methyltransferase family member 1): enables, IBA
- HEMK2 (HemK methyltransferase 2, ETF1 glutamine and histone H4 lysine): enables, IEA

Further genes annotated to more specific terms (2):
- FBL (fibrillarin)
- FBLL1 (fibrillarin like rRNA 2'-O-methyltransferase 1)

Identifier: GO:0036009
Synonyms: protein glutamine N-methylase activity; protein glutamine N-methyltransferase activity
Parent terms: is a N-methyltransferase activity; is a protein methyltransferase activity; is a S-adenosylmethionine-dependent methyltransferase activity
Child terms with annotated genes: peptide chain release factor N(5)-glutamine methyltransferase activity (1); histone H2AQ104 methyltransferase activity (2)
